Organism: Homo sapiens
Source: Comparative Toxicogenomics Database

Marker or mechanism genes (6):
- MIR130A (microRNA 130a): PMID 25926378
- MIR345 (microRNA 345): PMID 25926378
- MIR19A (microRNA 19a): PMID 25926378
- MIR144 (microRNA 144): PMID 25926378
- MIR497 (microRNA 497): PMID 25926378
- MIR362 (microRNA 362): PMID 25926378

Disease: Adenocarcinoma, Bronchiolo-Alveolar
Identifier: MESH:D002282
